Organism: Homo sapiens
Source: Harmonizome dataset COSMIC Cell Line Gene Mutation Profiles
Set type: cell line
Association: gene-cell line associations by mutation of gene in cell line
Measurement: gene mutation by data aggregation

Genes (536):
GPR4, ZFPM2, ACTL7B, GLYCTK, ADHFE1, UGT2A1, SAMD9L, FOXRED2, ZDHHC18, OR13C5, POLE, MYO16, ATP5PB, CSMD2, ATAD2, ATP8A1, MET, RLF, TMEM63B, RNF111, CSTF2T, TSPYL6, ATP2C1, MIGA1, CEP290,
ADGRA2, PRKCG, SPATS2, KCNJ9, USH1C, PCDHB11, OR8B12, JAKMIP3, UNC5CL, CR1, PLEC, ZNF474, CHSY3, BAIAP3, BAHCC1, DGKG, HIVEP1, ANKRD30A, PRR5-ARHGAP8, MYLK, ZNF418, ATOH1, BSN, COL16A1, BCOR,
EAF2, DLL4, OBP2B, SMOX, SPATA31D4, KL, SEMA6D, MTMR12, ENPP2, MN1, TP53BP1, CCNQ, CD2, BMP4, WFDC11, PLXNA2, LRWD1, OSGEP, LRRK2, CA1, PCDHB7, HCFC2, MIA2, PTPRT, CUL4A,
MS4A14, DNMBP, LPIN3, LTBP2, ADAMTSL2, ACSL6, F5, GBA2, SPPL2C, OSBPL5, MTHFD1, CHST9, COA3, IL1R1, ST6GAL1, SMC6, TRAPPC3L, NFIB, SRRM1, ZNF28, BTBD8, ARMCX1, ZNF280A, PCDHGB1, UBR5,
USP34, TP53, MDN1, TP53TG1, BLTP3A, BCL10, ACTG1, ACAD9, SAP30BP, DAZAP1, JMJD1C, ZNF99, SLC35E4, NCK1, TRIM21, THSD7A, HYDIN, KIF21A, SIGLEC11, USP20, LGSN, ZBTB11, ZC3HC1, SCARB1, BCCIP,
RBM43, ABCC5, SLC25A37, ITGA1, JMY, TGM7, TG, MED26, RNF38, SNX32, EXT2, PKN1, CMKLR1, DCBLD2, CEP170B, CPXM2, USP4, DDX59, DDX24, LRIT1, HSF5, ZNF546, KIAA1755, STON1-GTF2A1L, GZMA,
BRWD3, API5, KIAA1671, RNF31, NEB, SHMT1, RAB11FIP1, RANBP2, TOGARAM1, SUPT5H, LAMA5, COL12A1, EEF1AKMT1, KCNN4, IGSF3, INSRR, EHD4, DCLRE1A, HABP4, ATP2C2, HLA-C, PEX13, UBXN6, DENND3, ZBTB32,
RIN3, PI4KA, FAM120A, SLC38A10, TRPV1, ESRRB, MUC16, FANCI, FRAS1, KSR2, YDJC, TM4SF18, MRTFA, TGM4, ZNF813, AHNAK2, RBM19, CDK16, CDH11, TYK2, DLGAP2, PSMF1, PYGL, PPOX, VPS13A,
ARVCF, KCNJ6, SLC22A2, CCDC38, TTN, AGAP2, PPM1D, DMXL2, GSG1, SGSM3, SPATA31D1, GSDMC, FAN1, FBXO31, RBCK1, MMACHC, SYT8, CACNA1I, PPFIA2, SLC9A8, RETSAT, PAX7, GSDMA, PRG4, UBN1,
KCTD9, RAG1, TCF3, NEDD4, HHLA1, ZNG1A, DNAJC16, KRT37, HRNR, CEBPG, NOS2, KLHL3, LRRC14B, PANK2, FRMPD3, SLC22A16, TMED8, ARHGEF10L, PRAME, MYO5A, CDKL2, IRF8, CYP2B6, PKD1L2, SCUBE2,
GSE1, ARHGEF10, RBP3, FBXO6, PANK1, COL9A1, IFNA13, PPFIA4, CFAP65, EPHA5, DNAH1, TTC9, CTCFL, PXDN, MBL2, ARHGAP8, CORO2A, OR4A16, FBN2, DENND4C, HIRA, GOLGA8IP, ERCC8, WDFY4, AHSG,
ATP1A3, SVEP1, ADAT1, HECTD1, LILRB5, MOXD1, DROSHA, OGDHL, PBLD, FOXE3, SCG3, COL25A1, FH, MMP25, FBXL7, PPP3CA, YIPF7, AFG3L2, ERBIN, MIB2, HDAC1, FAIM2, IDH2, AFDN, RASAL1,
DNAH3, SLC12A5, HSD17B11, VWF, ZBBX, MUC17, FAM9B, CARHSP1, DHFR2, ACAP1, ZNF385B, SYNC, IRF2, SFXN2, TTC28, BRINP3, SASS6, BCORL1, NIBAN2, PAPPA2, DDX54, SLCO1C1, ZFP36, HOXB13, PPL,
OR51B2, ALDH1A3, FSTL4, CCNL2, DHX58, MGAT4C, BMAL2, FBLIM1, FOCAD, RIPOR1, OR2AE1, TNK2, KRTAP3-1, PIWIL3, GNAS, TTBK2, DSC2, PCDHB12, PDE1C, SGSM2, ZNF33A, SEMA4A, PTK7, CTU2, PRAG1,
SEH1L, EYS, TCOF1, TAF4, KCNA4, TBCC, INSR, CCDC9, CREBBP, PRKACA, MACF1, CINP, PIK3CD, PRPF3, ZIM3, PSG2, PLAAT2, KIF26A, FAM171A1, TMEM234, ZNF32, BPTF, CMYA5, FRYL, HCAR2,
CREBZF, DSTYK, ACMSD, TRUB1, OTOA, CKM, DNAH17, ADAM29, LONRF1, HORMAD2, KLHL13, ACSM4, ZFAT, NAP1L3, ARL14, NHSL1, TAOK2, NPSR1, GPATCH8, SHARPIN, DDX11, PARP15, DYNC1H1, GNPTAB, H2AC17,
KMT2C, ANK3, C3AR1, MAMDC4, TRIM37, MUC21, CPNE7, KLHL30, C9, MSH3, SEMG1, THSD4, MAGI1, BBC3, LAMC1, MROH2B, NF1, PLCZ1, NOTCH2, TAF5L, ASTN2, CHPF, CALU, LIPC, PRRG1,
KBTBD12, OXSR1, OC90, ZNF675, GMIP, ACADS, SLC60A2, CYRIA, MTOR, SKIC3, USP6, TIAM2, ZNF142, CFH, HSPG2, PCDHB2, ANKRD36C, NOL7, CNGA2, IGF2R, GTF2IRD1, NECTIN1, HSPB7, ITPRIPL2, OR6S1,
GJB6, LCE1F, SIX6, ASPN, NPHP3, CNKSR2, BAALC, BHLHE23, CHAT, RYR3, LRCH2, ABCA4, PCNT, ZNF621, GPR108, CMTM6, SPTA1, APOF, GATD1, PDCD2L, HAP1, SASH1, HERC2, UNC5C, SLC44A1,
MYOM1, SNX20, HAUS8, TYW1, GNB3, OR51S1, RPAP1, ABCA10, FAM135B, USP37, ZNF275, PIKFYVE, TTC8, ANKDD1A, TUBB7P, MUC4, BCL2L13, DDR1, ITGB5, OTOF, PGBD1, LAMA2, DPY19L4, NEK9, RYR2,
WDR73, ABCC1, TGFBI, GARIN3, DGAT1, STAB2, MRPL54, KANK3, ZDHHC17, NOTCH1, SLC16A5, ERP29, NUDT8, TNFRSF11B, BBS1, MTMR8, SYCP3, ZNF730, CORO2B, ALMS1, LRP5, DUSP22, MYBPC1, BRD4, PRAMEF1,
MANEA, SUSD2, EP400, DPYD, TCN1, ATP10B, GPR158, HMMR, TNFRSF21, XIRP2, NTN5

Gene set: TE-8
A immortal human esophagus-derived cell line cell that has the characteristics: Human cell line derived from esophageal cancer. Moderately differentiated squamous cell carcinoma. TKG0259(Deposited from Tohoku Univ.). (Cell Line Ontology, CLO_0051371)
